Relations of Homo sapiens PELP1 in curated interaction databases, through Pathway Commons

PELP1 interacts with AGO1 (IntAct) [PMID 17932509]; ANLN (BioGRID) [PMID 31586073]; AP3B1 (BioGRID) [PMID 26344197]; AR (BioGRID) [PMID 15466214, 17192406]; ASH2L (BioGRID) [PMID 35831314]; BAG6 (IntAct/BioGRID) [PMID 16169070]; BCAS3 (BioGRID) [PMID 17505058]; BCAS4 (BioGRID) [PMID 17505058]; BIRC3 (BioGRID) [PMID 30948266]; BLOC1S1 (BioGRID) [PMID 12639951]; BOP1 (IntAct) [PMID 21326211]; BRD4 (BioGRID) [PMID 30554943]; C9orf78 (BioGRID) [PMID 35241646]; CALM1 (BioGRID) [PMID 35271311]; CALM2 (BioGRID) [PMID 35271311]; CALM3 (BioGRID) [PMID 35271311]; CBX6 (BioGRID) [PMID 33961781]; CCNF (BioGRID) [PMID 36114006]; CDK11A (BioGRID) [PMID 26344197]; CGAS (BioGRID) [PMID 30471916]; CHD3 (BioGRID) [PMID 28977666]; CHD8 (BioGRID) [PMID 35831314]; CHMP4C (BioGRID) [PMID 31586073]; CHTOP (BioGRID) [PMID 22872859]; CIT (BioGRID) [PMID 31586073].
PELP1 interacts with CLEC4D (BioGRID) [PMID 34709727]; CREBBP (BioGRID) [PMID 11481323]; CSNK2A2 (IntAct/BioGRID) [PMID 32707033]; CTSL (BioGRID) [PMID 34709727]; CUL7 (BioGRID) [PMID 24711643]; DDRGK1 (BioGRID) [PMID 32807901]; DOT1L (BioGRID) [PMID 35850772]; ECT2 (BioGRID) [PMID 22990118]; EFTUD2 (BioGRID) [PMID 28515276]; EIF2AK2 (IntAct/BioGRID) [PMID 32707033]; EP300 (BioGRID) [PMID 11481323, 33742100]; ESR1 (IntAct/BioGRID) [PMID 11481323, 14963108, 21182205, 36351913]; ESR2 (IntAct) [PMID 21182203]; EWSR1 (BioGRID) [PMID 24999758]; EZH2 (BioGRID) [PMID 27634302]; FANCD2 (BioGRID) [PMID 31180492]; FBL (IntAct) [PMID 21326211]; FGFBP1 (BioGRID) [PMID 33961781]; FHIP1B (IntAct) [PMID 34882091]; FN1 (IntAct/BioGRID) [PMID 19738201]; FOXQ1 (BioGRID) [PMID 25609649]; FSCN1 (BioGRID) [PMID 31298480]; G3BP1 (IntAct) [PMID 34901782]; H1-1 (BioGRID) [PMID 15456770]; H1-7 (BioGRID) [PMID 33961781].
PELP1 interacts with H2AB1 (BioGRID) [PMID 33961781]; H2AB2 (BioGRID) [PMID 33961781]; H2AB3 (BioGRID) [PMID 33961781]; H2AC11 (BioGRID) [PMID 33961781]; H2AC13 (BioGRID) [PMID 33961781]; H2AC15 (BioGRID) [PMID 33961781]; H2AC16 (BioGRID) [PMID 33961781]; H2AC17 (BioGRID) [PMID 33961781]; H2AC20 (BioGRID) [PMID 15456770]; H2AC4 (BioGRID) [PMID 27248496, 33961781]; H2AC8 (BioGRID) [PMID 27248496, 33961781]; H2AX (BioGRID) [PMID 28242625]; H2BC1 (BioGRID) [PMID 26186194]; H2BC21 (BioGRID) [PMID 15456770]; H3-3A (IntAct/BioGRID) [PMID 20448663, 27626385]; H3-3B (IntAct/BioGRID) [PMID 20448663, 27626385]; H3C1 (BioGRID) [PMID 15456770, 20442285, 20448663]; H3C10 (BioGRID) [PMID 15456770, 20442285, 20448663]; H3C11 (BioGRID) [PMID 15456770, 20442285, 20448663]; H3C12 (BioGRID) [PMID 15456770, 20442285, 20448663]; H3C2 (BioGRID) [PMID 15456770, 20442285, 20448663]; H3C3 (BioGRID) [PMID 15456770, 20442285, 20448663]; H3C4 (BioGRID) [PMID 15456770, 20442285, 20448663]; H3C6 (BioGRID) [PMID 15456770, 20442285, 20448663]; H3C7 (BioGRID) [PMID 15456770, 20442285, 20448663].
PELP1 interacts with H3C8 (BioGRID) [PMID 15456770, 20442285, 20448663]; H4C1 (BioGRID) [PMID 15456770, 30804502]; H4C11 (BioGRID) [PMID 15456770, 30804502]; H4C12 (BioGRID) [PMID 15456770, 30804502]; H4C13 (BioGRID) [PMID 15456770, 30804502]; H4C14 (BioGRID) [PMID 15456770, 30804502]; H4C15 (BioGRID) [PMID 15456770, 30804502]; H4C16 (BioGRID) [PMID 15456770, 30804502]; H4C2 (BioGRID) [PMID 15456770, 30804502]; H4C3 (BioGRID) [PMID 15456770, 30804502]; H4C4 (BioGRID) [PMID 15456770, 30804502]; H4C5 (BioGRID) [PMID 15456770, 30804502]; H4C6 (BioGRID) [PMID 15456770, 30804502]; H4C8 (BioGRID) [PMID 15456770, 30804502]; H4C9 (BioGRID) [PMID 15456770, 30804502]; HCFC1 (BioGRID) [PMID 35831314]; HDAC2 (BioGRID) [PMID 15456770]; HERC2 (BioGRID) [PMID 25476789]; HGS (BioGRID) [PMID 16352611]; HSPA1A (BioGRID) [PMID 32687490]; HSPA1B (BioGRID) [PMID 32687490]; HSPA4 (BioGRID) [PMID 35831314]; HSPA7 (BioGRID) [PMID 32687490]; HSPA8 (BioGRID) [PMID 32687490]; HTATSF1 (BioGRID) [PMID 26344197].
PELP1 interacts with HULC (BioGRID) [PMID 32572027]; IFI16 (IntAct/BioGRID) [PMID 25665578, 25693804]; IFITM1 (BioGRID) [PMID 34709727]; IPO5 (BioGRID) [PMID 22190735, 33961781]; KDM1A (IntAct/BioGRID) [PMID 20448663]; KIF20A (BioGRID) [PMID 31586073]; KIF23 (BioGRID) [PMID 31586073]; LAS1L (IntAct/BioGRID) [PMID 20442285, 21326211, 22190735, 22872859, 22939629, 24981860 and 1 more]; LGR4 (BioGRID) [PMID 24639526]; MAP1LC3A (BioGRID) [PMID 22963397]; MAX (BioGRID) [PMID 35831314]; MCM5 (BioGRID) [PMID 25963833]; MDN1 (IntAct/BioGRID) [PMID 21326211, 22939629]; MEN1 (BioGRID) [PMID 35850772]; METAP2 (BioGRID) [PMID 35271311]; MGA (BioGRID) [PMID 35831314]; MNDA (IntAct/BioGRID) [PMID 25665578]; MYC (BioGRID) [PMID 36424410]; NBR1 (BioGRID) [PMID 33545068]; NEUROG3 (BioGRID) [PMID 33961781]; NFKB1 (IntAct/BioGRID) [PMID 20195357]; NOL9 (IntAct/BioGRID) [PMID 22190735, 24981860, 26344197, 28514442, 33961781]; NOLC1 (BioGRID) [PMID 26344197]; NPM1 (IntAct/BioGRID) [PMID 21326211, 26186194, 33961781]; NPM3 (IntAct/BioGRID) [PMID 24981860, 33961781].
PELP1 interacts with NR3C1 (BioGRID) [PMID 26825173]; NR4A1 (BioGRID) [PMID 19321449]; NTRK1 (BioGRID) [PMID 25921289]; NUP43 (BioGRID) [PMID 37689310]; OBI1 (IntAct) [PMID 31413325]; OBSL1 (BioGRID) [PMID 24711643]; PHF19 (IntAct/BioGRID) [PMID 28514442]; PIP5K1A (BioGRID) [PMID 26186194]; PLEKHA4 (BioGRID) [PMID 31091453]; POLR1G (BioGRID) [PMID 34079125]; PRKD3 (IntAct/BioGRID) [PMID 32707033]; PRPF31 (BioGRID) [PMID 35831314]; PRPF40A (BioGRID) [PMID 35831314]; PTEN (BioGRID) [PMID 31685992]; PYHIN1 (IntAct/BioGRID) [PMID 25665578, 28077445]; RACK1 (BioGRID) [PMID 35271311]; RARA (BioGRID) [PMID 26186194, 33961781]; RB1 (BIND/BioGRID) [PMID 12682072]; RBBP5 (BioGRID) [PMID 35831314]; RBM4B (BioGRID) [PMID 33961781]; RCHY1 (BioGRID) [PMID 34091597]; RNF2 (BioGRID) [PMID 24457600]; RNF4 (BioGRID) [PMID 29180619]; RPA1 (BioGRID) [PMID 24332808]; RPA2 (BioGRID) [PMID 24332808].
PELP1 interacts with RPA3 (BioGRID) [PMID 24332808]; RPL10 (IntAct/BioGRID) [PMID 26496610, 33961781]; RPL11 (BioGRID) [PMID 22190735]; RPL13 (BioGRID) [PMID 26186194, 33961781]; RPL26 (BioGRID) [PMID 22190735]; RPL3 (BioGRID) [PMID 33961781]; RPL5 (BioGRID) [PMID 35271311]; RPLP0 (BioGRID) [PMID 33961781]; RPS2 (IntAct/BioGRID) [PMID 26186194, 28514442]; RPS6 (IntAct/BioGRID) [PMID 29568061]; RRP1B (IntAct) [PMID 20926688]; RUVBL1 (BioGRID) [PMID 26344197, 35831314]; RUVBL2 (BioGRID) [PMID 35831314]; SENP3 (IntAct/BioGRID) [PMID 20442285, 21326211, 22190735, 22872859, 24981860, 26344197 and 2 more]; SIRT6 (BioGRID) [PMID 34244565]; SIRT7 (BioGRID) [PMID 22586326]; SMAD9 (IntAct/BioGRID) [PMID 15231748]; SMARCAD1 (BioGRID) [PMID 21549307]; SNCA (BioGRID) [PMID 17893145]; SNRNP40 (BioGRID) [PMID 37689310]; SNW1 (IntAct) [PMID 20467437]; SOX2 (IntAct/BioGRID) [PMID 23667531]; SRC (BioGRID) [PMID 14963108, 15466214]; SRF (BioGRID) [PMID 15456770]; SRP68 (BioGRID) [PMID 35271311].
PELP1 interacts with SRP9 (BioGRID) [PMID 35271311]; SRPK1 (IntAct/BioGRID) [PMID 32707033]; SRPK2 (IntAct/BioGRID) [PMID 32707033]; SRPK3 (IntAct/BioGRID) [PMID 32707033]; STAT3 (BioGRID) [PMID 15994929]; STIP1 (BioGRID) [PMID 33239621]; SUMO2 (IntAct/BioGRID) [PMID 16169070, 19394292, 21326211, 32786267]; SYK (IntAct/BioGRID) [PMID 32707033]; TAF7 (BioGRID) [PMID 35831314]; TAF9 (IntAct) [PMID 20195357]; TCF7L2 (IntAct/BioGRID) [PMID 30833792]; TEX10 (IntAct/BioGRID) [PMID 21326211, 22190735, 22872859, 24981860, 26344197, 33961781 and 1 more]; TMPRSS11B (BioGRID) [PMID 34709727]; TMPRSS2 (BioGRID) [PMID 34709727]; TOM1L1 (IntAct/BioGRID) [PMID 16169070]; TOMM70 (IntAct) [PMID 36217030]; TOP3B (BioGRID) [PMID 34709727]; TP53 (BioGRID) [PMID 24786831, 27626385]; TRAF6 (BioGRID) [PMID 36346305]; TRIM25 (BioGRID) [PMID 29117863]; TRIM67 (BioGRID) [PMID 36215168]; U2AF2 (IntAct) [PMID 21326211]; UFL1 (BioGRID) [PMID 32807901]; USP11 (BioGRID) [PMID 36490346]; USP7 (BioGRID) [PMID 36243803].
PELP1 interacts with WDR18 (IntAct/BioGRID) [PMID 21326211, 22190735, 22872859, 24981860, 26186194, 26344197 and 4 more]; WDR5 (IntAct/BioGRID) [PMID 15960975, 35831314]; ZBTB2 (BioGRID) [PMID 33301849]; ZC3H10 (BioGRID) [PMID 33961781]; ZMYND11 (BioGRID) [PMID 35705031]; ZNF467 (BioGRID) [PMID 33961781].
PELP1 is in a complex with ASH2L (CORUM) [PMID 15960975]; C17orf49 (CORUM) [PMID 15960975]; CHD8 (CORUM) [PMID 15960975]; E2F6 (CORUM) [PMID 15960975]; HCFC1 (CORUM) [PMID 15960975]; HSPA4 (CORUM) [PMID 15960975]; INO80C (CORUM) [PMID 15960975]; KANSL1 (CORUM) [PMID 15960975]; KAT8 (CORUM) [PMID 15960975]; KMT2A (CORUM) [PMID 15960975]; LAS1L (IntAct/CORUM) [PMID 14681455, 15960975, 22190735, 22872859, 35355014, 36351913]; MCRS1 (CORUM) [PMID 15960975]; MDN1 (IntAct) [PMID 14681455, 22872859, 35355014, 36351913]; MGAM (CORUM) [PMID 15960975]; NOL9 (IntAct/CORUM) [PMID 14681455, 22190735, 22872859, 35355014, 36351913]; PHF20 (CORUM) [PMID 15960975]; PRPF31 (CORUM) [PMID 15960975]; RBBP5 (CORUM) [PMID 15960975]; RNF2 (CORUM) [PMID 15960975]; RUVBL1 (CORUM) [PMID 15960975]; SENP3 (IntAct/CORUM) [PMID 14681455, 15960975, 22190735, 22872859, 35355014, 36351913]; TAF1 (CORUM) [PMID 15960975]; TAF4 (CORUM) [PMID 15960975]; TAF6 (CORUM) [PMID 15960975]; TAF7 (CORUM) [PMID 15960975].
PELP1 is in a complex with TAF9 (CORUM) [PMID 15960975]; TEX10 (IntAct/CORUM) [PMID 14681455, 15960975, 21326211, 22190735, 22872859, 35355014 and 1 more]; WDR18 (IntAct/CORUM) [PMID 14681455, 21326211, 22190735, 22872859, 35355014, 36351913]; WDR5 (CORUM) [PMID 15960975].